establishment of spindle orientation
Caenorhabditis elegans, Gene Ontology annotations

Any process that set the alignment of spindle relative to other cellular structures.

Identifier: GO:0051294
Synonyms: orienting of spindle; spindle orientation
Parent terms: is a establishment of spindle localization; part of establishment of cell polarity
Child terms with annotated genes: establishment of mitotic spindle orientation (44); establishment of meiotic spindle orientation (5)
Aspect: biological process
Evidence codes: IBA biological aspect of ancestor; IGI genetic interaction

Genes annotated directly (1):
- lgl-1 (Lethal giant larvae homologue 2 domain-containing protein): involved in, IGI with par-2 PMID:21041363; IBA

Further genes annotated to more specific terms (49):
dsh-2 par-3 egl-20 mel-26 mom-2 dnc-2 skr-2 unc-116 gpa-16 dhc-1 ags-3 npp-13 npp-4 npp-1 npp-3 tba-1 mig-14 gsk-3 hmr-1 lis-1 dsh-1 dnc-1 ooc-3 npp-11 ubxn-2
mom-5 hmp-2 par-5 aspm-1 nud-2 ced-6 ced-12 mig-5 gpb-1 ced-10 R07E4.1 let-99 wrm-1 bar-1 ppfr-1 lin-5 mls-2 src-1 ced-1 ced-7 cdc-42 tba-2 gad-1 cmd-1
